# PD233482

Organism: Homo sapiens
Source: Probes & Drugs

Targets (7):
- FBXO3 (F-box protein 3): biochemical pActivity 5.3
- HTT (huntingtin): biochemical pActivity 4.9
- KDM4E (lysine demethylase 4E): biochemical pActivity 5.35
- KMT2A (lysine methyltransferase 2A): biochemical pActivity 4.7
- LMNA (lamin A/C): biochemical pActivity 4.9
- MEN1 (menin 1): biochemical pActivity 4.7
- RORC (RAR related orphan receptor C): biochemical pActivity 6.35
